# protein polymerization (GO:0051258)

Organism: Mus musculus
Source: miEAA, GO Annotations indirect mature

microRNAs (20):
mmu-miR-1195 mmu-miR-132-3p mmu-miR-136-5p mmu-miR-26a-5p mmu-miR-3082-5p mmu-miR-3089-5p mmu-miR-340-5p mmu-miR-344d-3p mmu-miR-344e-3p mmu-miR-410-3p mmu-miR-466b-3p mmu-miR-466c-3p mmu-miR-466p-3p mmu-miR-5098 mmu-miR-541-5p mmu-miR-706 mmu-miR-7b-5p mmu-miR-804 mmu-miR-883b-5p mmu-miR-9-5p
